Organism: Bos taurus
Source: Gene Ontology annotations
Aspect: molecular function
Evidence codes: IEA electronic annotation

Genes annotated directly (1):
- DUS2: enables, IEA

GO term: tRNA-dihydrouridine20 synthase activity
Catalysis of the reaction: a 5,6-dihydrouracil20 in tRNA + NAD(P) = H+ + a uracil20 in tRNA + NAD(P)H.
Identifier: GO:0102264
Parent terms: is a tRNA dihydrouridine synthase activity
